GO term: calcium activated phospholipid scrambling
Species: Mus musculus
Database: Gene Ontology annotations
Description: The movement of a population of phospholipid molecules from one leaflet of the plasma membrane bilayer to the opposite leaflet as a result of a calcium stimulus.
Identifier: GO:0061588
Parent terms: is a plasma membrane phospholipid scrambling
Child terms with annotated genes: calcium activated phosphatidylserine scrambling (5); calcium activated phosphatidylcholine scrambling (6); calcium activated galactosylceramide scrambling (5)
Aspect: biological process
Evidence codes: IBA biological aspect of ancestor; IEA electronic annotation; IMP mutant phenotype; ISO sequence orthology

Genes annotated directly (4):
- Ano6 (anoctamin 6): acts upstream of or within, IMP (occurs in osteoblast) PMID:22936354; IMP (occurs in fetal thymocyte) PMID:23532839
- Stxbp1 (syntaxin binding protein 1): involved in, ISO
- Syt1 (synaptotagmin I): involved in, ISO; IEA
- Ano7 (anoctamin 7): involved in, IBA

Further genes annotated to more specific terms (4):
Ano4 Ano3 Plscr4 Ano9
